PD083328
Homo sapiens, Probes & Drugs

Targets (4):
- AURKA (aurora kinase A): biochemical pActivity 9.0
- AURKB (aurora kinase B): biochemical pActivity 7.24
- GSK3B (glycogen synthase kinase 3 beta): biochemical pActivity 5.82
- SRC (SRC proto-oncogene, non-receptor tyrosine kinase): biochemical pActivity 6.14
